Derl3
Mus musculus, miEAA, NPInter mature

microRNAs (7):
mmu-miR-1954, mmu-miR-28a-3p, mmu-miR-574-3p, mmu-miR-665-3p, mmu-miR-666-3p, mmu-miR-708-3p, mmu-miR-759
